Organism: Homo sapiens
Source: miEAA, KEGG mature (part 1 of 2)

microRNAs (2016):
hsa-let-7a-2-3p, hsa-let-7a-5p, hsa-let-7b-3p, hsa-let-7b-5p, hsa-let-7c-3p, hsa-let-7c-5p, hsa-let-7d-5p, hsa-let-7e-5p, hsa-let-7f-2-3p, hsa-let-7f-5p, hsa-let-7g-3p, hsa-let-7g-5p, hsa-let-7i-3p, hsa-let-7i-5p, hsa-miR-1-3p, hsa-miR-1-5p, hsa-miR-100-3p, hsa-miR-100-5p, hsa-miR-101-3p, hsa-miR-101-5p, hsa-miR-103a-3p, hsa-miR-105-5p, hsa-miR-106a-3p, hsa-miR-106a-5p, hsa-miR-106b-3p,
hsa-miR-106b-5p, hsa-miR-107, hsa-miR-10a-3p, hsa-miR-10a-5p, hsa-miR-10b-3p, hsa-miR-10b-5p, hsa-miR-1178-3p, hsa-miR-1178-5p, hsa-miR-1180-3p, hsa-miR-1182, hsa-miR-1183, hsa-miR-1184, hsa-miR-1185-1-3p, hsa-miR-1185-2-3p, hsa-miR-1193, hsa-miR-1197, hsa-miR-1199-3p, hsa-miR-1199-5p, hsa-miR-1200, hsa-miR-1202, hsa-miR-1204, hsa-miR-1205, hsa-miR-1206, hsa-miR-1207-3p, hsa-miR-1207-5p,
hsa-miR-1208, hsa-miR-122-5p, hsa-miR-1224-3p, hsa-miR-1225-3p, hsa-miR-1226-3p, hsa-miR-1226-5p, hsa-miR-1227-3p, hsa-miR-1227-5p, hsa-miR-1228-3p, hsa-miR-1228-5p, hsa-miR-1229-3p, hsa-miR-122b-3p, hsa-miR-122b-5p, hsa-miR-1233-3p, hsa-miR-1233-5p, hsa-miR-1234-3p, hsa-miR-1236-3p, hsa-miR-1236-5p, hsa-miR-1237-3p, hsa-miR-1237-5p, hsa-miR-1238-3p, hsa-miR-1238-5p, hsa-miR-124-3p, hsa-miR-124-5p, hsa-miR-1243,
hsa-miR-1244, hsa-miR-1245a, hsa-miR-1245b-3p, hsa-miR-1247-3p, hsa-miR-1247-5p, hsa-miR-1248, hsa-miR-1249-5p, hsa-miR-1250-3p, hsa-miR-1251-3p, hsa-miR-1251-5p, hsa-miR-1252-3p, hsa-miR-1252-5p, hsa-miR-1253, hsa-miR-1255a, hsa-miR-1255b-2-3p, hsa-miR-1255b-5p, hsa-miR-1256, hsa-miR-1257, hsa-miR-125a-3p, hsa-miR-125a-5p, hsa-miR-125b-1-3p, hsa-miR-125b-5p, hsa-miR-126-3p, hsa-miR-126-5p, hsa-miR-1260a,
hsa-miR-1260b, hsa-miR-1261, hsa-miR-1262, hsa-miR-1264, hsa-miR-1265, hsa-miR-1266-3p, hsa-miR-1266-5p, hsa-miR-1267, hsa-miR-1268a, hsa-miR-1268b, hsa-miR-127-3p, hsa-miR-127-5p, hsa-miR-1270, hsa-miR-1271-3p, hsa-miR-1271-5p, hsa-miR-1272, hsa-miR-1273c, hsa-miR-1273h-5p, hsa-miR-1275, hsa-miR-1276, hsa-miR-1277-5p, hsa-miR-1278, hsa-miR-1279, hsa-miR-128-1-5p, hsa-miR-128-2-5p,
hsa-miR-128-3p, hsa-miR-1281, hsa-miR-1282, hsa-miR-1284, hsa-miR-1285-3p, hsa-miR-1285-5p, hsa-miR-1286, hsa-miR-1287-3p, hsa-miR-1289, hsa-miR-129-1-3p, hsa-miR-129-2-3p, hsa-miR-129-5p, hsa-miR-1292-3p, hsa-miR-1292-5p, hsa-miR-1293, hsa-miR-1294, hsa-miR-1295a, hsa-miR-1295b-3p, hsa-miR-1295b-5p, hsa-miR-1296-3p, hsa-miR-1296-5p, hsa-miR-1297, hsa-miR-1298-5p, hsa-miR-1301-3p, hsa-miR-1302,
hsa-miR-1303, hsa-miR-1304-3p, hsa-miR-1304-5p, hsa-miR-1305, hsa-miR-1306-5p, hsa-miR-1307-3p, hsa-miR-130a-3p, hsa-miR-130a-5p, hsa-miR-130b-3p, hsa-miR-130b-5p, hsa-miR-132-3p, hsa-miR-1321, hsa-miR-1322, hsa-miR-1323, hsa-miR-1324, hsa-miR-133a-3p, hsa-miR-133a-5p, hsa-miR-133b, hsa-miR-134-3p, hsa-miR-1343-3p, hsa-miR-1343-5p, hsa-miR-135a-5p, hsa-miR-135b-3p, hsa-miR-135b-5p, hsa-miR-136-5p,
hsa-miR-137-3p, hsa-miR-138-5p, hsa-miR-139-5p, hsa-miR-140-3p, hsa-miR-140-5p, hsa-miR-141-3p, hsa-miR-141-5p, hsa-miR-142-3p, hsa-miR-142-5p, hsa-miR-143-3p, hsa-miR-143-5p, hsa-miR-144-3p, hsa-miR-144-5p, hsa-miR-145-5p, hsa-miR-1468-3p, hsa-miR-146a-5p, hsa-miR-146b-3p, hsa-miR-146b-5p, hsa-miR-1470, hsa-miR-147a, hsa-miR-148a-3p, hsa-miR-148a-5p, hsa-miR-148b-3p, hsa-miR-149-3p, hsa-miR-149-5p,
hsa-miR-150-3p, hsa-miR-150-5p, hsa-miR-151a-3p, hsa-miR-151a-5p, hsa-miR-151b, hsa-miR-152-3p, hsa-miR-152-5p, hsa-miR-153-3p, hsa-miR-153-5p, hsa-miR-1537-3p, hsa-miR-154-3p, hsa-miR-154-5p, hsa-miR-155-3p, hsa-miR-155-5p, hsa-miR-1587, hsa-miR-15a-3p, hsa-miR-15a-5p, hsa-miR-15b-3p, hsa-miR-15b-5p, hsa-miR-16-1-3p, hsa-miR-16-2-3p, hsa-miR-16-5p, hsa-miR-17-3p, hsa-miR-17-5p, hsa-miR-181a-2-3p,
hsa-miR-181a-5p, hsa-miR-181b-2-3p, hsa-miR-181b-3p, hsa-miR-181b-5p, hsa-miR-181c-3p, hsa-miR-181c-5p, hsa-miR-181d-5p, hsa-miR-182-3p, hsa-miR-182-5p, hsa-miR-1825, hsa-miR-1827, hsa-miR-183-3p, hsa-miR-183-5p, hsa-miR-184, hsa-miR-185-3p, hsa-miR-185-5p, hsa-miR-186-3p, hsa-miR-186-5p, hsa-miR-187-3p, hsa-miR-187-5p, hsa-miR-188-3p, hsa-miR-188-5p, hsa-miR-18a-3p, hsa-miR-18a-5p, hsa-miR-18b-3p,
hsa-miR-18b-5p, hsa-miR-1908-3p, hsa-miR-1908-5p, hsa-miR-1909-3p, hsa-miR-1909-5p, hsa-miR-190a-3p, hsa-miR-190b-5p, hsa-miR-191-3p, hsa-miR-191-5p, hsa-miR-1910-3p, hsa-miR-1910-5p, hsa-miR-1911-5p, hsa-miR-1912-3p, hsa-miR-1914-3p, hsa-miR-1915-3p, hsa-miR-192-3p, hsa-miR-192-5p, hsa-miR-193a-3p, hsa-miR-193b-3p, hsa-miR-193b-5p, hsa-miR-194-3p, hsa-miR-194-5p, hsa-miR-195-3p, hsa-miR-195-5p, hsa-miR-196a-3p,
hsa-miR-196a-5p, hsa-miR-196b-3p, hsa-miR-196b-5p, hsa-miR-197-3p, hsa-miR-1972, hsa-miR-1976, hsa-miR-198, hsa-miR-199a-3p, hsa-miR-199a-5p, hsa-miR-199b-3p, hsa-miR-199b-5p, hsa-miR-19a-3p, hsa-miR-19a-5p, hsa-miR-19b-1-5p, hsa-miR-19b-2-5p, hsa-miR-19b-3p, hsa-miR-200a-3p, hsa-miR-200a-5p, hsa-miR-200b-3p, hsa-miR-200b-5p, hsa-miR-200c-3p, hsa-miR-200c-5p, hsa-miR-202-3p, hsa-miR-202-5p, hsa-miR-203a-3p,
hsa-miR-203a-5p, hsa-miR-203b-3p, hsa-miR-204-3p, hsa-miR-204-5p, hsa-miR-205-3p, hsa-miR-205-5p, hsa-miR-2052, hsa-miR-2053, hsa-miR-2054, hsa-miR-206, hsa-miR-208a-3p, hsa-miR-208a-5p, hsa-miR-208b-3p, hsa-miR-208b-5p, hsa-miR-20a-3p, hsa-miR-20a-5p, hsa-miR-20b-3p, hsa-miR-20b-5p, hsa-miR-21-3p, hsa-miR-21-5p, hsa-miR-210-3p, hsa-miR-211-3p, hsa-miR-211-5p, hsa-miR-2110, hsa-miR-2113,
hsa-miR-2114-5p, hsa-miR-2115-3p, hsa-miR-2115-5p, hsa-miR-2116-3p, hsa-miR-2116-5p, hsa-miR-2117, hsa-miR-212-3p, hsa-miR-212-5p, hsa-miR-214-3p, hsa-miR-214-5p, hsa-miR-215-3p, hsa-miR-215-5p, hsa-miR-216a-3p, hsa-miR-216a-5p, hsa-miR-216b-3p, hsa-miR-216b-5p, hsa-miR-217-5p, hsa-miR-218-1-3p, hsa-miR-218-2-3p, hsa-miR-218-5p, hsa-miR-219a-1-3p, hsa-miR-219a-2-3p, hsa-miR-219b-3p, hsa-miR-22-3p, hsa-miR-22-5p,
hsa-miR-221-3p, hsa-miR-221-5p, hsa-miR-222-3p, hsa-miR-222-5p, hsa-miR-223-3p, hsa-miR-223-5p, hsa-miR-224-3p, hsa-miR-224-5p, hsa-miR-2276-3p, hsa-miR-2276-5p, hsa-miR-2278, hsa-miR-2355-3p, hsa-miR-2392, hsa-miR-23a-3p, hsa-miR-23a-5p, hsa-miR-23b-3p, hsa-miR-23b-5p, hsa-miR-23c, hsa-miR-24-2-5p, hsa-miR-24-3p, hsa-miR-2467-3p, hsa-miR-2467-5p, hsa-miR-25-3p, hsa-miR-25-5p, hsa-miR-2681-3p,
hsa-miR-2681-5p, hsa-miR-2682-3p, hsa-miR-2682-5p, hsa-miR-26a-1-3p, hsa-miR-26a-2-3p, hsa-miR-26a-5p, hsa-miR-26b-5p, hsa-miR-27a-3p, hsa-miR-27a-5p, hsa-miR-27b-3p, hsa-miR-27b-5p, hsa-miR-28-5p, hsa-miR-2861, hsa-miR-2909, hsa-miR-296-3p, hsa-miR-296-5p, hsa-miR-297, hsa-miR-298, hsa-miR-299-3p, hsa-miR-299-5p, hsa-miR-29a-3p, hsa-miR-29a-5p, hsa-miR-29b-1-5p, hsa-miR-29b-2-5p, hsa-miR-29b-3p,
hsa-miR-29c-3p, hsa-miR-29c-5p, hsa-miR-300, hsa-miR-301a-3p, hsa-miR-301b-3p, hsa-miR-302a-3p, hsa-miR-302a-5p, hsa-miR-302b-3p, hsa-miR-302b-5p, hsa-miR-302c-3p, hsa-miR-302c-5p, hsa-miR-302d-3p, hsa-miR-302d-5p, hsa-miR-302e, hsa-miR-302f, hsa-miR-3064-3p, hsa-miR-3064-5p, hsa-miR-3065-3p, hsa-miR-3065-5p, hsa-miR-3074-3p, hsa-miR-3074-5p, hsa-miR-30a-3p, hsa-miR-30a-5p, hsa-miR-30b-3p, hsa-miR-30b-5p,
hsa-miR-30c-1-3p, hsa-miR-30c-2-3p, hsa-miR-30c-5p, hsa-miR-30d-3p, hsa-miR-30d-5p, hsa-miR-30e-3p, hsa-miR-30e-5p, hsa-miR-31-3p, hsa-miR-31-5p, hsa-miR-3117-3p, hsa-miR-3117-5p, hsa-miR-3119, hsa-miR-3120-3p, hsa-miR-3120-5p, hsa-miR-3121-3p, hsa-miR-3121-5p, hsa-miR-3122, hsa-miR-3123, hsa-miR-3124-3p, hsa-miR-3124-5p, hsa-miR-3125, hsa-miR-3126-5p, hsa-miR-3127-3p, hsa-miR-3128, hsa-miR-3129-3p,
hsa-miR-3129-5p, hsa-miR-3130-5p, hsa-miR-3133, hsa-miR-3134, hsa-miR-3135b, hsa-miR-3136-3p, hsa-miR-3137, hsa-miR-3139, hsa-miR-3140-3p, hsa-miR-3144-3p, hsa-miR-3144-5p, hsa-miR-3145-5p, hsa-miR-3146, hsa-miR-3147, hsa-miR-3148, hsa-miR-3149, hsa-miR-3150a-3p, hsa-miR-3150a-5p, hsa-miR-3150b-3p, hsa-miR-3150b-5p, hsa-miR-3151-3p, hsa-miR-3151-5p, hsa-miR-3152-3p, hsa-miR-3152-5p, hsa-miR-3153,
hsa-miR-3154, hsa-miR-3155a, hsa-miR-3155b, hsa-miR-3156-3p, hsa-miR-3157-3p, hsa-miR-3157-5p, hsa-miR-3159, hsa-miR-3160-3p, hsa-miR-3160-5p, hsa-miR-3161, hsa-miR-3162-3p, hsa-miR-3162-5p, hsa-miR-3163, hsa-miR-3164, hsa-miR-3165, hsa-miR-3166, hsa-miR-3169, hsa-miR-3170, hsa-miR-3173-3p, hsa-miR-3174, hsa-miR-3175, hsa-miR-3176, hsa-miR-3178, hsa-miR-3179, hsa-miR-3180,
hsa-miR-3180-3p, hsa-miR-3180-5p, hsa-miR-3182, hsa-miR-3183, hsa-miR-3184-5p, hsa-miR-3185, hsa-miR-3187-3p, hsa-miR-3187-5p, hsa-miR-3188, hsa-miR-3189-3p, hsa-miR-3189-5p, hsa-miR-3190-5p, hsa-miR-3191-3p, hsa-miR-3191-5p, hsa-miR-3192-3p, hsa-miR-3192-5p, hsa-miR-3194-3p, hsa-miR-3194-5p, hsa-miR-3196, hsa-miR-3198, hsa-miR-3199, hsa-miR-32-3p, hsa-miR-32-5p, hsa-miR-3200-3p, hsa-miR-3200-5p,
hsa-miR-3201, hsa-miR-3202, hsa-miR-320a-3p, hsa-miR-320b, hsa-miR-320c, hsa-miR-320d, hsa-miR-320e, hsa-miR-323a-3p, hsa-miR-323b-3p, hsa-miR-324-3p, hsa-miR-324-5p, hsa-miR-326, hsa-miR-328-3p, hsa-miR-329-3p, hsa-miR-329-5p, hsa-miR-330-3p, hsa-miR-330-5p, hsa-miR-331-3p, hsa-miR-331-5p, hsa-miR-335-3p, hsa-miR-335-5p, hsa-miR-337-3p, hsa-miR-338-3p, hsa-miR-338-5p, hsa-miR-339-3p,
hsa-miR-339-5p, hsa-miR-33a-3p, hsa-miR-33a-5p, hsa-miR-33b-5p, hsa-miR-340-3p, hsa-miR-340-5p, hsa-miR-342-3p, hsa-miR-342-5p, hsa-miR-346, hsa-miR-34a-3p, hsa-miR-34a-5p, hsa-miR-34b-3p, hsa-miR-34b-5p, hsa-miR-34c-3p, hsa-miR-34c-5p, hsa-miR-3529-3p, hsa-miR-3529-5p, hsa-miR-3605-3p, hsa-miR-3605-5p, hsa-miR-3606-3p, hsa-miR-3606-5p, hsa-miR-3609, hsa-miR-361-3p, hsa-miR-361-5p, hsa-miR-3611,
hsa-miR-3612, hsa-miR-3613-3p, hsa-miR-3614-3p, hsa-miR-3614-5p, hsa-miR-3615, hsa-miR-3616-3p, hsa-miR-3616-5p, hsa-miR-3617-5p, hsa-miR-3618, hsa-miR-3619-5p, hsa-miR-362-3p, hsa-miR-362-5p, hsa-miR-3620-3p, hsa-miR-3620-5p, hsa-miR-3622a-3p, hsa-miR-3622a-5p, hsa-miR-3622b-3p, hsa-miR-3622b-5p, hsa-miR-363-3p, hsa-miR-363-5p, hsa-miR-3646, hsa-miR-3649, hsa-miR-3650, hsa-miR-3652, hsa-miR-3654,
hsa-miR-3658, hsa-miR-365a-3p, hsa-miR-365a-5p, hsa-miR-365b-3p, hsa-miR-365b-5p, hsa-miR-3660, hsa-miR-3661, hsa-miR-3662, hsa-miR-3663-3p, hsa-miR-3663-5p, hsa-miR-3664-3p, hsa-miR-3664-5p, hsa-miR-3665, hsa-miR-3666, hsa-miR-3667-3p, hsa-miR-3668, hsa-miR-367-3p, hsa-miR-367-5p, hsa-miR-3671, hsa-miR-3672, hsa-miR-3674, hsa-miR-3675-3p, hsa-miR-3675-5p, hsa-miR-3677-3p, hsa-miR-3678-3p,
hsa-miR-3678-5p, hsa-miR-3679-3p, hsa-miR-3680-3p, hsa-miR-3680-5p, hsa-miR-3681-3p, hsa-miR-3681-5p, hsa-miR-3682-5p, hsa-miR-3683, hsa-miR-3684, hsa-miR-3685, hsa-miR-3686, hsa-miR-3688-3p, hsa-miR-3688-5p, hsa-miR-3689a-3p, hsa-miR-3689a-5p, hsa-miR-3689b-3p, hsa-miR-3689b-5p, hsa-miR-3689c, hsa-miR-3689d, hsa-miR-3689e, hsa-miR-3689f, hsa-miR-369-3p, hsa-miR-3690, hsa-miR-3691-3p, hsa-miR-3691-5p,
hsa-miR-3692-3p, hsa-miR-3692-5p, hsa-miR-370-3p, hsa-miR-3714, hsa-miR-371a-3p, hsa-miR-371a-5p, hsa-miR-371b-3p, hsa-miR-371b-5p, hsa-miR-372-3p, hsa-miR-372-5p, hsa-miR-373-3p, hsa-miR-373-5p, hsa-miR-374a-3p, hsa-miR-374a-5p, hsa-miR-374b-3p, hsa-miR-374b-5p, hsa-miR-374c-5p, hsa-miR-375-3p, hsa-miR-376a-3p, hsa-miR-376b-3p, hsa-miR-376c-3p, hsa-miR-377-3p, hsa-miR-377-5p, hsa-miR-378a-3p, hsa-miR-378a-5p,
hsa-miR-378b, hsa-miR-378c, hsa-miR-378d, hsa-miR-378e, hsa-miR-378f, hsa-miR-378h, hsa-miR-378i, hsa-miR-378j, hsa-miR-379-3p, hsa-miR-379-5p, hsa-miR-380-3p, hsa-miR-380-5p, hsa-miR-381-3p, hsa-miR-382-3p, hsa-miR-382-5p, hsa-miR-383-3p, hsa-miR-383-5p, hsa-miR-384, hsa-miR-3907, hsa-miR-3909, hsa-miR-3910, hsa-miR-3911, hsa-miR-3912-3p, hsa-miR-3913-3p, hsa-miR-3913-5p,
hsa-miR-3914, hsa-miR-3915, hsa-miR-3916, hsa-miR-3918, hsa-miR-3919, hsa-miR-3921, hsa-miR-3922-3p, hsa-miR-3922-5p, hsa-miR-3924, hsa-miR-3925-3p, hsa-miR-3925-5p, hsa-miR-3926, hsa-miR-3927-3p, hsa-miR-3927-5p, hsa-miR-3928-3p, hsa-miR-3929, hsa-miR-3934-3p, hsa-miR-3934-5p, hsa-miR-3936, hsa-miR-3937, hsa-miR-3938, hsa-miR-3940-3p, hsa-miR-3940-5p, hsa-miR-3941, hsa-miR-3942-3p,
hsa-miR-3942-5p, hsa-miR-3943, hsa-miR-3944-5p, hsa-miR-3945, hsa-miR-3972, hsa-miR-3973, hsa-miR-3974, hsa-miR-3975, hsa-miR-3976, hsa-miR-3977, hsa-miR-3978, hsa-miR-409-3p, hsa-miR-409-5p, hsa-miR-410-3p, hsa-miR-411-3p, hsa-miR-411-5p, hsa-miR-412-3p, hsa-miR-421, hsa-miR-422a, hsa-miR-423-3p, hsa-miR-423-5p, hsa-miR-424-5p, hsa-miR-425-3p, hsa-miR-425-5p, hsa-miR-4251,
hsa-miR-4252, hsa-miR-4253, hsa-miR-4254, hsa-miR-4255, hsa-miR-4257, hsa-miR-4258, hsa-miR-4260, hsa-miR-4261, hsa-miR-4262, hsa-miR-4263, hsa-miR-4264, hsa-miR-4265, hsa-miR-4266, hsa-miR-4267, hsa-miR-4270, hsa-miR-4271, hsa-miR-4272, hsa-miR-4273, hsa-miR-4275, hsa-miR-4276, hsa-miR-4277, hsa-miR-4278, hsa-miR-4279, hsa-miR-4280, hsa-miR-4281,
hsa-miR-4282, hsa-miR-4283, hsa-miR-4284, hsa-miR-4286, hsa-miR-4287, hsa-miR-4289, hsa-miR-429, hsa-miR-4290, hsa-miR-4291, hsa-miR-4292, hsa-miR-4293, hsa-miR-4294, hsa-miR-4295, hsa-miR-4296, hsa-miR-4297, hsa-miR-4298, hsa-miR-4299, hsa-miR-4300, hsa-miR-4301, hsa-miR-4302, hsa-miR-4303, hsa-miR-4305, hsa-miR-4306, hsa-miR-4307, hsa-miR-4308,
hsa-miR-4309, hsa-miR-431-5p, hsa-miR-4310, hsa-miR-4311, hsa-miR-4312, hsa-miR-4314, hsa-miR-4316, hsa-miR-4318, hsa-miR-4319, hsa-miR-432-3p, hsa-miR-432-5p, hsa-miR-4320, hsa-miR-4322, hsa-miR-4324, hsa-miR-4325, hsa-miR-4327, hsa-miR-4328, hsa-miR-4329, hsa-miR-433-3p, hsa-miR-4418, hsa-miR-4420, hsa-miR-4422, hsa-miR-4423-3p, hsa-miR-4423-5p, hsa-miR-4424,
hsa-miR-4425, hsa-miR-4426, hsa-miR-4428, hsa-miR-4429, hsa-miR-4430, hsa-miR-4432, hsa-miR-4433a-3p, hsa-miR-4433b-3p, hsa-miR-4434, hsa-miR-4435, hsa-miR-4436a, hsa-miR-4436b-3p, hsa-miR-4436b-5p, hsa-miR-4437, hsa-miR-4438, hsa-miR-4441, hsa-miR-4443, hsa-miR-4445-5p, hsa-miR-4446-3p, hsa-miR-4446-5p, hsa-miR-4447, hsa-miR-4450, hsa-miR-4451, hsa-miR-4452, hsa-miR-4453,
hsa-miR-4454, hsa-miR-4455, hsa-miR-4456, hsa-miR-4458, hsa-miR-4463, hsa-miR-4464, hsa-miR-4465, hsa-miR-4467, hsa-miR-4468, hsa-miR-4469, hsa-miR-4471, hsa-miR-4472, hsa-miR-4473, hsa-miR-4474-3p, hsa-miR-4475, hsa-miR-4476, hsa-miR-4477a, hsa-miR-4477b, hsa-miR-4478, hsa-miR-448, hsa-miR-4480, hsa-miR-4481, hsa-miR-4482-3p, hsa-miR-4482-5p, hsa-miR-4483,
hsa-miR-4485-5p, hsa-miR-4486, hsa-miR-4487, hsa-miR-4488, hsa-miR-4489, hsa-miR-4490, hsa-miR-4492, hsa-miR-4495, hsa-miR-4496, hsa-miR-4497, hsa-miR-4498, hsa-miR-449a, hsa-miR-449b-3p, hsa-miR-449b-5p, hsa-miR-449c-5p, hsa-miR-4500, hsa-miR-4505, hsa-miR-4506, hsa-miR-4507, hsa-miR-450a-1-3p, hsa-miR-450a-2-3p, hsa-miR-450b-3p, hsa-miR-450b-5p, hsa-miR-4510, hsa-miR-4511,
hsa-miR-4512, hsa-miR-4514, hsa-miR-4515, hsa-miR-4516, hsa-miR-4517, hsa-miR-4518, hsa-miR-4519, hsa-miR-451a, hsa-miR-451b, hsa-miR-452-3p, hsa-miR-452-5p, hsa-miR-4520-2-3p, hsa-miR-4520-3p, hsa-miR-4522, hsa-miR-4524a-3p, hsa-miR-4524a-5p, hsa-miR-4524b-3p, hsa-miR-4524b-5p, hsa-miR-4525, hsa-miR-4526, hsa-miR-4528, hsa-miR-4529-5p, hsa-miR-4530, hsa-miR-4531, hsa-miR-4533,
hsa-miR-4534, hsa-miR-4536-5p, hsa-miR-4537, hsa-miR-4538, hsa-miR-4539, hsa-miR-454-3p, hsa-miR-454-5p, hsa-miR-455-3p, hsa-miR-455-5p, hsa-miR-4632-3p, hsa-miR-4632-5p, hsa-miR-4633-5p, hsa-miR-4634, hsa-miR-4635, hsa-miR-4638-3p, hsa-miR-4638-5p, hsa-miR-4639-3p, hsa-miR-4640-5p, hsa-miR-4641, hsa-miR-4643, hsa-miR-4644, hsa-miR-4645-3p, hsa-miR-4645-5p, hsa-miR-4646-5p, hsa-miR-4647,
hsa-miR-4648, hsa-miR-4649-3p, hsa-miR-4649-5p, hsa-miR-4650-3p, hsa-miR-4650-5p, hsa-miR-4651, hsa-miR-4652-5p, hsa-miR-4653-3p, hsa-miR-4653-5p, hsa-miR-4655-5p, hsa-miR-4656, hsa-miR-4659a-3p, hsa-miR-4659b-3p, hsa-miR-466, hsa-miR-4660, hsa-miR-4662a-3p, hsa-miR-4662a-5p, hsa-miR-4662b, hsa-miR-4663, hsa-miR-4664-5p, hsa-miR-4665-5p, hsa-miR-4666a-5p, hsa-miR-4666b, hsa-miR-4667-3p, hsa-miR-4668-3p,
hsa-miR-4668-5p, hsa-miR-4670-3p, hsa-miR-4671-3p, hsa-miR-4672, hsa-miR-4673, hsa-miR-4674, hsa-miR-4675, hsa-miR-4676-5p, hsa-miR-4677-3p, hsa-miR-4677-5p, hsa-miR-4678, hsa-miR-4679, hsa-miR-4680-3p, hsa-miR-4680-5p, hsa-miR-4682, hsa-miR-4683, hsa-miR-4684-3p, hsa-miR-4684-5p, hsa-miR-4685-3p, hsa-miR-4685-5p, hsa-miR-4687-3p, hsa-miR-4688, hsa-miR-4689, hsa-miR-4690-3p, hsa-miR-4690-5p,
hsa-miR-4691-3p, hsa-miR-4691-5p, hsa-miR-4692, hsa-miR-4693-3p, hsa-miR-4693-5p, hsa-miR-4694-3p, hsa-miR-4695-3p, hsa-miR-4695-5p, hsa-miR-4696, hsa-miR-4697-3p, hsa-miR-4697-5p, hsa-miR-4698, hsa-miR-4699-3p, hsa-miR-4699-5p, hsa-miR-4700-3p, hsa-miR-4701-3p, hsa-miR-4701-5p, hsa-miR-4703-3p, hsa-miR-4703-5p, hsa-miR-4704-3p, hsa-miR-4706, hsa-miR-4708-3p, hsa-miR-4708-5p, hsa-miR-4709-3p, hsa-miR-4709-5p

microRNA set: Salmonella infection
